Gene set: parp14
Species: Homo sapiens
Database: Harmonizome dataset GeneRIF Biological Term Annotations
Description: poly (ADP-ribose) polymerase family, member 14. Poly(ADP-ribosyl)ation is an immediate DNA damage-dependent posttranslational modification of histones and other nuclear proteins that contributes to the survival of injured proliferating cells. PARP14 belongs to the superfamily of enzymes that perform this modification (Ame et al., 2004 [PubMed 15273990]).[supplied by OMIM, Mar 2008] (NCBI Entrez Gene Database, 54625)
Set type: biological term
Association: gene-biological term associations from literature-supported statements describing functions of genes
Measurement: association by literature curation

Genes (2):
PARP14, MAPK9
